layer VI of caudal entorhinal cortex
Homo sapiens, Harmonizome dataset Allen Brain Atlas Prenatal Human Brain Tissue Gene Expression Profiles

Set type: tissue
Association: gene-tissue associations by differential expression of gene across tissues
Measurement: gene expression by microarray

High expression (1641):
RXFP1, GAGE6, GAGE12J, FAM110B, STXBP3, SMG1, CCN2, SPOP, G3BP2, BRINP3, GPR139, FBXL22, TRIB2, EPB41L4A, PDSS2, HS6ST2, ATP2B1, ZNF550, MCTS1, CSMD1, GNB4, KLHL10, CES4A, ARK2C, DLC1,
NAF1, C9orf153, SLC51A, GPM6A, RYR1, DGKD, LRMDA, ABHD6, MVB12B, SFMBT1, LMO3, FAM171B, EGFEM1P, CCDC83, ZYG11B, TMPRSS15, CPLX3, PCOLCE2, RTL6, NFXL1, VPS41, PDE7A, POTEA, BIVM, SLC30A10,
SEC24D, ULK3, OSBPL3, MYH13, NBEA, GZMB, BICRAL, MDGA2, MGAT1, FRMPD3, GRIK3, TERF1, CACNG3, RAPGEFL1, AGAP4, SRSF8, RASGRP1, SMG1P7, PHACTR3, ADCY1, CTCFL, DDX4, CPEB4, ADGRG5, NORAD,
FAM217B, B3GNT9, SIGLEC6, CES3, SIK1, GLIS1, SLC29A3, STAMBPL1, METTL8, NPTX1, NR4A2, L1CAM, CMTM2, EEF1A1P9, GALNT11, PTGS2, ADAM20, LOC100289350, SLIT1, GTF3C4, DIP2A, TAF5L, CTDP1, REG3G, KCNMB4,
MMP16, PKP4, LINC03042, CFHR5, NUAK1, TSHZ3, FGF20, DMRT1, PIGL, ZNF585A, MMACHC, NGFR, MIDN, RALGPS2, NPFFR2, LSMEM2, CYP26B1, SYNM, TULP4, ZNF529, C20orf203, CX3CL1, RNF112, ODF4, ZCCHC2,
MCU, GARNL3, TNK1, ROCK2, PTCHD4, ANKRD19P, LYRM7, ZNF558, TNIK, ZNRF4, KLHDC2, CCNA1, TMPRSS13, NCALD, RYR3, ZNF449, RAMP2-AS1, TDRD12, RAPGEF5, IL12RB2, PCDHGA5, LOC100131315, HTR2A, DICER1, SEL1L,
OTUD4, NUCKS1, C2orf69, CD24, SMC6, TPTE2P1, WDR47, WFDC11, TEX19, CERS6, CRHR2, LINC01556, GOLGA6C, GCNT4, OR6C65, NUDT9P1, SEL1L3, PTPDC1, MX2, GDPGP1, C19orf18, ZMYND15, CD177, ZNF385D, NRCAM,
PRPH2, LOC340085, ZNF879, NAA35, ZFX, AQP9, RYBP, ZNF45, GNPTAB, PBX1, REV1, NCBP3, DEFA5, SUGT1P3, HIPK2, LOC389831, SYNPO2, SPATA19, CADM1, EID1, IFNA1, SLC45A2, CSNK1G1, KIAA1217, ZNF699,
FCRL3, PRDM15, ATP2B4, UBE4A, CEP97, HYAL1, PDS5B, NEURL3, TEKT5, GSG1L, OR5M9, RELCH, OR4F21, PARVB, NRBF2, SMURF1, TMEM161B, MPHOSPH6, RABGEF1, SPRYD3, MPHOSPH8, GPR107, RAD52, ASPHD2, PCSK5,
ARL17A, MST1P2, CFB, AASDHPPT, KRT23, CCT4, SLC45A1, KIRREL3-AS3, PCDHB17P, CALM2, FKBP5, OR6C2, ZBTB43, AMTN, BLCAP, SUN1, PLAUR, CCDC6, PLCL2, ASNSD1, PRICKLE2, DOCK4, CYP3A5, MTMR1, WDR17,
ADORA1, SRP72, ALDH1A2, IFNA16, SEC63, AMD1, MTPN, SIGLEC17P, ZNF79, TADA2B, UBR2, ALLC, BNIPL, VPS13D, USP34, SLC34A2, NAXD, CTRC, PCDHGA9, OR6Q1, ADGRB3, SLC4A10, KALRN, ST3GAL1, SYT1,
KIAA1671, LRRC31, TRIM3, NKX2-1, TBC1D25, UBQLN2, INPP4A, LINC00471, TLE4, OR10A4, ALOX15B, ATOH7, XRN1, HAND1, ADAM21, ABHD10, CABP7, EBP, LRRTM2, OGT, HSF4, LIMS2, DOCK10, SLC38A9, BRSK1,
HSF2BP, INHBE, TARBP1, SIMC1, ZNF584, STT3B, GABRR3, SLC35E3, GHITM, OTUD6B, COL22A1, GRIA2, PRKCE, ATMIN, POU6F2, KRT12, HORMAD2, GNL3, KIRREL1, LOC100507530, LRCH3, GPR176, SLC35G1, PDZD8, LOC100287525,
TMEM168, NAA25, UBE3D, FUT9, GDAP1, PRKAR2B, SIRT1, CASR, FLJ40288, LINC00852, MYOZ2, PTPN7, MYO1E, ARHGEF37, L3MBTL1, TMEM254, TMIE, TP53TG3, SPI1, VRK1, TEX44, LOC284837, SCML4, FLJ22184, REG3A,
COPS7B, PLEKHA1, CR2, GUCY2F, JAKMIP3, LRRC20, WWC2, CCR6, SIRPD, WBP11, ATP8A2, GPR180, FAM8A1, BRPF3, LGALSL, B3GAT1, CHD3, LOC644794, MCTP1, LONRF1, DNAH5, ZDHHC19, CXCL1, UAP1, RDH14,
EP300, RASA2, HOXB7, PAQR9, DYNLL1, MAP6D1, LOC646127, BMPR2, KCNK1, CDC42BPA, DGKH, PATE3, ZNF354B, LRRC37A6P, AMZ1, GOLGA8O, SLC35D1, ARID3C, ADAT1, EPM2AIP1, SLF1, UVSSA, OR4F3, SLC11A2, TMEM167B,
ATP6V1E2, XYLT1, ANKLE2, DST, AP4E1, PRKCI, CDH26, ILDR1, RGS7BP, ATP2B2, AMER3, SPDYE2, PKDCC, ASXL3, SIGLEC12, DLGAP1, GCLC, SCFD1, HSPA13, GUSBP5, ABHD18, TUG1, CSNK1G3, SEC14L4, RAB17,
OR52W1, SERINC1, SLC25A45, GPC3, CHM, SSB, CACNG7, ZNF318, DCAF12L1, DYRK3, SLC30A4, OR2L2, PGK2, OR1D4, PTF1A, RPIA, ANGPTL7, DUSP9, CLEC2A, KDSR, THAP6, OR3A1, PRDM7, SHISA6, KCNJ15,
TAOK3, USP9X, OR2A12, RPTOR, AFTPH, ZNF25, ATP8B2, LOC646870, TRIP11, KNCN, SRP14P1, GRM6, TSPAN16, SNTG2, RGMA, IGLL1, TEX10, ZNF564, DPRX, COL23A1, ZNF548, BARD1, PPP1R9B, ILDR2, LOC401176,
CXCL5, DUBR, HTR1D, RIMS2, HTR6, MICAL2, KCTD12, RAB22A, CLOCK, RAPGEF6, MCC, PI4KAP2, ARL14EP, NCKAP1, TRAPPC11, SPATA31C1, SREK1IP1, OR2S2, FGF4, CD47, CEP162, CYP2A13, KLF3-AS1, VWA2, SNORD22,
ZNF717, SLC35F3, SMAD4, FBXO11, SLC36A2, ATL2, CGN, SH3YL1, LOC100132306, ZIM2, SUCO, RCAN3, SELENOS, MPHOSPH10, CNKSR2, ZNF546, SAMD15, BLTP1, FAXC, FAM234B, PGBDF, CYP3A4, TPTE2P3, SLC25A36, LINC00265,
RALGAPA1, PELI1, DTX2P1-UPK3BP1-PMS2P11, CYP2B6, GOLGA8A, APLF, UBA5, RRM2B, LOXL4, WDR81, ZNF727, PDIK1L, CIRSR, PCDH9, NRXN1, SH3BP1, PCDHGB4, SIRPA, C4BPA, CYP3A7, COL6A6, CARNMT1, PSTK, CLDN22, WSB1,
DIRAS2, ZNF808, NCOA3, LHFPL7, BAGE3, DEFB115, TMPRSS7, GNAO1-AS1, ZYG11A, ZNF347, RGPD4, ADCY2, CNGB3, PCDHGA8, MGC2889, CYP2A6, RLF, HIGD1C, LOC643201, MAP1B, LOC653602, LRRN2, MC4R, PMS2, NXPH3,
CELF5, TRIM60, TMPRSS4, ADRB3, CDKL2, SH2D6, STAG3L1, SHOC2, OR6V1, PLBD2, TOGARAM2, CNTN1, USP51, SAXO2, ASIC2, ACAN, LOC441228, PIK3CB, GPBP1, TMEM170B, HS3ST4, PKNOX1, NRG3, KCNG1, USP33,
TRAF2, KRT35, SACM1L, PMS2P10, NBPF4, CDK12, OPN1SW, RYR2, CACNA1E, IGFN1, DNAJB5, PTGER3, MAP4K1, EPHA8, ARHGAP27P1, TBCC, TOPBP1, PRR23A, LDAH, MAOA, EXOC8, RAPH1, CLEC9A, KRT16P2, ATP9A,
ZNF615, SPRY4, TEX38, OR2Z1, TRPM5, PRF1, KRTAP10-2, PPM1L, NBEAL2, GFM2, LY6G6C, CACNA1B, CNTNAP4, ERO1A, ZNF844, GOLGA4, NUTM2E, IL4R, RNF32, CARF, MSGN1, LARP4B, TTLL2, RNF111, SMAD2,
DSE, TENM3, KL, RAPGEF2, TRANK1, SPANXA2-OT1, LOC338667, AK5, APAF1, TTC16, DKFZP434F142, PHOSPHO1, KLF17P1, ALOX12P2, KRTAP4-8, TRAPPC8, TYW1, SLC35A3, TBC1D9B, TSPYL6, ZNF14, BRMS1L, MTNR1A, TTC39B, SETSIP,
C1orf94, SPRY3, STMND1, EIF1AX, ETFBKMT, OLMALINC, SYNPR, LOC728673, KBTBD12, TASOR, LOC284412, NOL4, RGS9BP, PLG, ATR, PTPRN2, SCNN1D, NAE1, KCNA4, SMG7, TPTE, TAS2R30, NTM, PRINS, PLXNC1,
TSPY1, BTAF1, SMG1P1, PVR, MINDY4, FLJ11292, FOXP1, DKFZP586I1420, MMP23A, SACK1B, TMEM70, CTXN3, SAE1, PSD4, MGST1, DEFB119, TIAM1, ZNF613, EAF2, MST1, CSAD, NYAP2, NKAPL, FNDC3A, LDAF1,
PFKFB2, KLC3, MARCHF11, TPST2, GABRA1, ARSK, SHC3, SPRED1, GALNT15, KRTAP10-12, GPR135, LIPI, PRKACA, ACTRT1, SELENOI, SLC26A10P, BICDL2, CEP44, PDCD7, DBT, CUZD1, NECTIN4, TRPM7, KCNA1, GFRA1,
PRPS2, LYPLA1, RGS21, ACKR3, PNMA8B, TRNT1, EIF2AK4, LTA, SDAD1, LOC100133315, TTTY14, SLC31A2, MTRF1, BCLAF1, UBQLNL, UBE2Z, FMR1NB, MICU3, KCNAB1, SPESP1, ST6GAL1, USP6NL, ZBTB38, KDELR3, LCN6,
ZDBF2, OR7D4, SIK3, LYRM2, DFFB, DCAF8L1, MRPS5, NAA15, BASP1, TIGAR, OTC, NYX, ATXN10, FAM20B, DENND4A, KPNA3, ZFPM2, NFYC-AS1, LOC613038, ZNF827, GRAMD4, GPR35, PTPRQ, DYNAP, NOX1,
YTHDC2, ZNF396, ANKRD28, REL, ANO1, CDH11, SLC25A53, PTGR2, TRADD, SSTR2, EDEM3, DNAJB14, ZMIZ1, CCDC87, ADGRG3, NCR1, DUSP21, CPSF2, TAPBPL, IL17F, HSPB6, AKIRIN1, MEIS2, SYCE2, OR6X1,
ATP4B, SCG5, NFE2L1, APP, TRIM71, PKD2L2, GABRG1, ANKRD33, OR7A17, ATP10A, FGF16, PGM2L1, ZNF445, DIAPH1, SYT16, RPS25, TM2D1, SLC38A1, ZBTB35, OR8H2, YWHAQ, OR6N2, GOLGA2P5, MAU2, NUDT11,
KRTAP5-11, RPL9, FAM131A, MYO9A, FA2H, LAMA2, ARHGAP20, NT5C3A, PIGK, XRCC5, EMC1, MYEOV, DKFZP434A062, SH2D4A, DNAJC10, GREM2, ANKK1, DCUN1D3, CD209, LCMT2, ANKRA2, USP25, TOR1B, BTBD19, PHAF1,
SLC10A2, MTREX, CCL17, SLC7A5P2, N4BP2, DYNLT2B, ZNF611, SNX29P2, AIFM1, KRT74, ZNF239, GASK1A, SLF2, IDE, LARP1B, GPR50, FAM24B, CMTM8, TMX4, PCLO, COMMD8, HPS4, TMEM139, SPTSSB, SETP10,
ADTRP, ZFP37, OR4D2, GPR21, PIEZO2, ST3GAL5, TAF6, BCL2L13, AGAP11, DENND5B, MAN2A1, ADI1, P4HTM, CANX, OXNAD1, TBC1D27P, MANSC4, ZCRB1, PAPPA2, ASTN2, MTMR9, TBC1D26, PXK, ELK3, WNT9B,
HBEGF, TIGD7, PPP4R1L, PEX3, SV2B, ATP13A4, UCN3, KRT32, DLG3, BFSP1, CCDC144A, P2RY6, DACT3, FBXW7, TAS2R41, SCN3A, SCN1A, KSR2, SERPINB2, WNT7B, SMG8, PIGV, SPDYA, GIPR, ARSH,
PAXIP1-DT, CLMN, TCL6, OR8G1, PM20D2, PLB1, FANCL, SLC18A1, OR6M1, RFLNB, SPMIP2, LINC00260, PDE8B, LY75, USP32, ZFP90, ARL17B, ZNF184, DND1P1, POMK, C9orf57, TANK, PDE1A, CCDC47, CCT8L2,
PTPRU, ALS2, RFX7, PRKN, TMEM132A, OR1D2, SLC2A11, ARB2A, MUCL1, DCLRE1A, PPP1R26, KHDRBS3, CACNB4, RXFP3, ADGRD2, BAIAP2L1, TRIM72, MMP1, IRF2BP2, NEK10, BRD7P3, CATSPERT, RCOR1, SLC7A14, TRIM64B,
LPA, CENPBD1P, ZC3H12B, C2orf80, CLLU1, EGR3, CLDN12, FBXO33, UTRN, RABGAP1, MCM3AP-AS1, IGSF9B, SNX21, COIL, AKAP9, SNX27, MIAT, DNAH14, ACSM2B, FOXJ2, TTC23L, SEMA3B, SMAD9, PLPPR1, MAPK9,
ST6GAL2, ZNF471, KATNIP, IKZF4, MIGA1, RETREG1, DNAH1, HCG26, HOOK1, TNFRSF11A, TMPRSS11F, NUFIP2, CLDN16, INE1, PRKAB2, RNF113B, CEP295, RAB12, ABCB8, MAGEB4, KPLCE, SLC16A14, PUM1, CHST5, DKK3,
LOC643085, RGS7, LOC400590, SOST, CAMK2D, IL25, SPIN1, DRC5, GRIA3, RANBP6, C2CD5, PRO2012, TRIM17, NEGR1, CASK, PER2, RANBP2, CCDC126, APTX, CCNL2, XCL2, AOC2, RAD51AP2, UGT2A1, TMEM268,
SSR1, FAM174A, STXBP5L, SERTM1, RIMBP3, LCOR, SMARCA2, ZNF543, LDHC, LINC00207, ACVR2A, SOFU1, GGT6, SLC6A6, CNDP1, STMN2, C8orf44, SERPINB8, GEN1, SEC31B, NCAM2, BDP1, BPNT2, SLCO1B7, FASTKD2,
SERPINC1, LINC00115, LOC100286946, JPH4, PODN, SLC24A5, TNFSF13, TARDBP, PLEKHA3, PTEN, NLRP12, BICC1, TLN2, DDX28, ENPP1, ALDOB, KCTD1, RPRD2, PDE2A, MDGA1, CPE, MGC45800, NXNL1, LRP12, ZNF415,
TTYH3, TRHDE, NIN, EIF2B3, MARCKS, TBX10, CNOT6L, HMG20A, ENPP4, KDM4D, TMEM178A, DDHD1, F9, CHD9, JMY, S100A3, ZNF674, ABHD12B, KDM2A, CYP1A2, APOOL, PNPLA8, POLN, HERPUD1, MEGF9,
NRBP2, GEMIN5, VNN2, GPAT2, TMSB4X, DCDC2, ERAP1, CABP2, KIAA1191, SELP, ZCCHC7, MGC39545, HSPD1, INSYN2A, SUPT7L, COL24A1, FAP, RAD50, ADIPOR2, MARCHF6, KLHL40, LINC02076, TXLNA, GRK1, YPEL5,
SULF2, TBC1D24, MYO1H, DZIP3, SIRT5, HMGB1, RTP2, FOXD4, TCAF2, CLHC1, IGSF22, GDF15, STXBP2, NLRP2, PHF2, KRTAP20-3, SLC8A3, NKAIN2, HMGCR, EPN1, GPD2, SEMA3E, MUC5AC, DLG4, ERMARD,
SYNJ1, ZNF639, RTCA, B3GNT3, USP37, SCRN3, OR5H1, SLC16A6P1, SLITRK3, SLC35A1, KCMF1, NEXMIF, PCM1, LOC283861, KPNA6, TRAF3IP2-AS1, JDP2, ULK4, OR8H1, XCL1, MACIR, VWC2L, LOC145837, FREM1, KBTBD11,
RETREG3, FFAR4, TTC29, VCL, PLAA, IPCEF1, SNX30, ABCA2, NOL10, UGCG, IBTK, CIPC, KIAA1614, RTP3, CRKL, GABRA5, BARX1, SHISA7, GALNT13, BEX1, GPR78, AREL1, GRIN2A, MESP1, PAPLN,
TTLL13, MAFIP, CDH18, MATN1-AS1, ST6GALNAC5, POLR1B, PORCN, CTDSPL, WFS1, RAG1, LOC619427, LOC645195, ZDHHC21, B3GNT6, FBXL17, GATAD1, WNT3A, CFAP90, BASP1-AS1, DCAF5, HCRTR2, EVX1, CIDEA, OSCAR, NNAT,
REEP6, EIF2AK2, ADRA1A, ACR, SLC16A6, RNF212, PPP1R9A, PNMA8A, IFNA4, BEX3, HACD2, ZNF585B, LINC00937, EPOR, IL17RD, RUBCNL, LMBR1, CCDC102A, ERC2, RB1, LRP5L, CBX5, HOXD11, CCSAP, KRTAP19-6,
UBR3, CDH2, ZP2, HCAR2, AGBL3, LINC01341, RAVER1, ZFC3H1, TRH, SPAG16, GABPB2, DCLK1, DPT, KIAA0087, GABRB3, HCG18, ACCS, ABCG8, SYCP1, TRPM3, GPRIN3, ATXN1, SFTPB, TARM1, PTBP3,
KCNA10, ERCC4, HUS1B, UTP25, FEZF2, TEX11, NPR3, DHDH, ZXDA, SPACA5, AIRE, NFE2L3, CHST1, MARK1, PMS2P2, LINC01106, GABRG3, CALM1, TRMT9B, HSPA5, ZNF451, KSR1, NDRG1, LOC727916, LYSMD1,
PSMA1, KLHL29, ZNF317, ZNF35, ASH1L-AS1, CDC42SE2, LARGE1, NPEPPS, USP47, COX6C, RAB3GAP1, DGAT2, DNM1L, CRYM, ADNP, GPR119, IGFL3, KCNF1, ZGLP1, BRS3, CXorf38, PRDM9, ZFY, MAPK8, LRP2BP,
LOC732272, C1orf116, KRTAP10-5, SAG, CCDC166, TRRAP, WHR1, RPS6KA5, SLC7A8, SUGP1, SUGT1P4-STRA6LP-CCDC180, MYADM, TSPYL1, PAQR7, FLJ21408, KIF18B, SLAMF1, CFAP97, GPR61, CHD1, LOC100132319, MAMSTR, DNAJB4, IFT81, TRAPPC10,
TRMT10B, ASGR2, DPP4, RBM25, ZKSCAN8P1, RABL2B, ERC2-IT1, COL7A1, YLPM1, EVPL, RAMP2, GRIN2D, NPM2, LINC00900, KRTAP5-2, CAMLG, OR52B6, RRN3P3, ATF6B, CORO2A, TRABD2A, OR8G2P, LINC00667, ST20-AS1, KLK11,
OR52A1, ZNF774, SCAND3, LOC100287049, GGCT, BTBD10, TP63, PLK5, RC3H1, PDZD2, PTPRH, TAOK1, CGB2, WNT6, PSD3, RAI1, NCAPG2, ASAP2, GH1, ZNF331, PWARSN, ZNF287, LOC100130691, TMEM277P, BBS12,
TCF23, NKX1-2, C6orf118, CDS1, CCL28, ZNF264, GINM1, BEND3P3, ZWILCH, CARD14, ZNF28, ZNF654, PCNX2, RIMS1, CCDC148, SFMBT2, LOC648987, PMS2P1, PCDH10, FAM209B, PIWIL4, CPNE6, PRR29, FBXO10, CRNN,
TACSTD2, DYRK1B, VPS13C, EPRS1, ZFP14, KIR2DL1, KRTAP21-1, SMCHD1, SOAT2, NRSN1, CRYGC, GNMT, KCNC4, SCN2A, CCDC125, RAB3GAP2, TENT5B, PKDREJ, FAM187B, ADAMTS2, FLJ13744, LOC283788, MATCAP2, CLEC4A, MAPKAP1,
ZBTB37, SLC6A15, TGFBRAP1, UBL3, TCF20, CCDC134, AXIN2, ODF1, LINC01260, LLGL2, KIAA0753, TNP2, SERINC4, MYLK, KLHL42, PPIL6, RABL3, PLXNA1, ACP7, AARD, USP32P2, INTS2, ADAMDEC1, PRDM12, KCTD4,
FAM180A, FGF12, SMARCA1, ARF4, MON1B, FNBP1L, PRP4K, WFDC12, ZC2HC1B, GLRB, ZBTB14, SH2D1A, TMEM130, LMLN, LINC01249, KIF3A, LINC00663, LOC644189, RFPL3S, COQ7, ARHGEF7, NHERF4, ADGRL3, LOC441204, ARFGEF3,
DNHD1, SYP, ZNF518B, TUT1, CFAP92, TMEM117, PRR13P3, DBF4B, TSKU, RASAL2, SMIM13, USP27X, EBPL, HYCC2, NALF1, ZNF324, NANOGP1, PAX8-AS1, CACNA2D4, DNAJC30, MISO1, KLHL21, DNAJC25, EPCAM, SSBP3,
REM2, SLC30A9, ANKRD20A5P, EEF1A1, LRRC75A, EBF2, FCN1, ZFP2, GOLGA8EP, EFNA2, SSTR5, LOC441728, ZKSCAN1, LPIN1, TAS2R9, RPS6KA2, MCF2L2, GSTT2, ANXA7, GDF6, KRTAP19-7, DHX36, ARLN, RAB5A, ARIH1,
SYCP3, MIR205HG, SULT4A1, SPMIP3, LOC731157, MACC1, LOC441052, BAIAP2, DCAF17, CETN1, OPRM1, EHD3, KIT, VN1R5, USH2A, MGC27382, OR2AE1, IFT54, OXCT2, GOLT1B, WAS, OR6N1, VSNL1, PNPO, ZNF470,
CSTF3, SLC71A3P, WDR26, SLFNL1, ZNF749, CHRM1, PPP2R2B, PCDHGB3, CELF6, ACSL3, ZC2HC1A, COQ3, PLA2G4F, HLA-DQB2, TBX6, ST8SIA4
